Organism: Homo sapiens
Source: Enrichr library Rummagene kinases
Set type: gene sets mined from supplementary tables of open-access papers
Resource: https://rummagene.com/

Genes (37):
- EFNB1 (ephrin B1)
- ACLY (ATP citrate lyase)
- TBC1D16 (TBC1 domain family member 16)
- IMPDH1 (inosine monophosphate dehydrogenase 1)
- RTN1 (reticulon 1)
- FZD6 (frizzled class receptor 6)
- TTC16 (tetratricopeptide repeat domain 16)
- ATG10 (autophagy related 10)
- SYNDIG1 (synapse differentiation inducing 1)
- IQCC (IQ motif containing C)
- HSD3B7 (hydroxy-delta-5-steroid dehydrogenase, 3 beta- and steroid delta-isomerase 7)
- KDM4E (lysine demethylase 4E)
- PDE10A (phosphodiesterase 10A)
- DCHS1 (dachsous cadherin-related 1)
- ARL14 (ARF like GTPase 14)
- KDM4F (lysine demethylase 4F (putative))
- HTR3A (5-hydroxytryptamine receptor 3A)
- SOCS2 (suppressor of cytokine signaling 2)
- PCGF1 (polycomb group ring finger 1)
- CHODL (chondrolectin)
- IARS2 (isoleucyl-tRNA synthetase 2, mitochondrial)
- HES6 (hes family bHLH transcription factor 6)
- KDM4D (lysine demethylase 4D)
- TMBIM6 (transmembrane BAX inhibitor motif containing 6)
- RGS18 (regulator of G protein signaling 18)
- LYPD4 (LY6/PLAUR domain containing 4)
- P4HA2 (prolyl 4-hydroxylase subunit alpha 2)
- THRB (thyroid hormone receptor beta)
- NPM1 (nucleophosmin 1)
- DLX5 (distal-less homeobox 5)
- MRPS17 (mitochondrial ribosomal protein S17)
- PIP5K1B (phosphatidylinositol-4-phosphate 5-kinase type 1 beta)
- SLC67A1 (solute carrier family 67 member 1)
- KIAA0513 (KIAA0513)
- HYPK (huntingtin interacting protein K)
- SNAPC2 (small nuclear RNA activating complex polypeptide 2)
- ZNF25 (zinc finger protein 25)

Set: PMC3470785-NIHMS377161-supplement-3.pdf-587-ADRBK2 GRK3
Study: PMC3470785
